Compounds and their targets, Probes & Drugs
Organism: Homo sapiens

PD230735: GFER (biochemical pActivity 7.31)
GGsTop: GGCT (inhibitor)
PD178554: GGPS1 (biochemical pActivity 4.69); FDPS (biochemical pActivity 7.7)
BPH-942: GGPS1 (biochemical pActivity 4.92)
PD004774: GGPS1 (biochemical pActivity 5.72)
PD005769: GGPS1 (biochemical pActivity 6.15); PPASE1 (biochemical pActivity 4.32); FDPS (biochemical pActivity 5.34)
geranylgeranyl diphosphate: GGPS1 (feedback inhibitor; biochemical pActivity 4.6); MVK (feedback inhibitor; biochemical pActivity 7.23)
PMID18800762C51: GGPS1 (inhibitor; biochemical pActivity 4.1)
PMID18800762C47: GGPS1 (inhibitor; biochemical pActivity 4.56)
Lauryl alcohol diphosphonic acid: GGPS1 (inhibitor; biochemical pActivity 5.6); FDPS (inhibitor; biochemical pActivity 5.62)
BPH-252: GGPS1 (inhibitor; biochemical pActivity 6.14); FDPS (biochemical pActivity 5.63); HK (biochemical pActivity 5.82)
PMID18800762C19: GGPS1 (inhibitor; biochemical pActivity 6.23)
DIGERANYL BISPHOSPHONATE: GGPS1 (inhibitor; biochemical pActivity 6.35)
PMID18800762C16: GGPS1 (inhibitor; biochemical pActivity 6.46)
PMID12014956C12: GGPS1 (inhibitor; biochemical pActivity 6.51)
PMID18800762C14: GGPS1 (inhibitor; biochemical pActivity 6.55)
BPH-715: GGPS1 (inhibitor; biochemical pActivity 6.55); FDPS (biochemical pActivity 7.0)
PD004669: GGPS1 (inhibitor; biochemical pActivity 6.85); FDPS (inhibitor)
BPH-676: GGPS1 (inhibitor; biochemical pActivity 6.96); BTS1 (biochemical pActivity 7.04); FDPS (inhibitor)
BPH-742: GGPS1 (inhibitor; biochemical pActivity 7.0)
BPH-675: GGPS1 (inhibitor; biochemical pActivity 7.15); UPPS (biochemical pActivity 5.09); BTS1 (biochemical pActivity 6.9)
AZASERINE: GGT (inhibitor; covalent)
PD063468: GGT (inhibitor; covalent)
PD195185: GGT (inhibitor; covalent)
OU749: GGT1 (biochemical pActivity 4.17); ALDH1A1 (biochemical pActivity 4.4)
PD127734: GGT1 (biochemical pActivity 5.62)
Crobenetine: GGT1 (biochemical pActivity 6.49)
PD132630: GGT1 (inhibitor; covalent)
PD194700: GGT1 (inhibitor; covalent)
PD195306: GGT1 (inhibitor; covalent)
AOD9604: GHR (agonist)
SOMAPACITAN: GHR (agonist; drug target)
Tesamorelin: GHRHR (agonist)
sermorelin: GHRHR (biochemical pActivity 8.25)
L-692,585: GHRHR (cellular pActivity 8.52)
Ghrelin (human) (trifluoroacetate salt): GHRL (cellular pActivity 8.56); GHSR (biochemical pActivity 9.6; cellular pActivity 8.86)
ibutamoren: GHSR (agonist, modulator; biochemical pActivity 9.27; cellular pActivity 9.12; drug target)
CAPROMORELIN: GHSR (agonist; biochemical pActivity 6.84; cellular pActivity 8.37; drug target)
[125I]Tyr-Ala-hexarelin: GHSR (agonist; biochemical pActivity 8.2)
GHRP-6: GHSR (agonist; biochemical pActivity 8.57)
